# Chondrodystrophy MP:0002657

Organism: Mus musculus
Source: Enrichr library MGI Mammalian Phenotype Level 4 2024
Set type: genes associated with a phenotype
Resource: http://www.informatics.jax.org/

Genes (18):
Prkar1a, Npr2, Ccn2, Papss2, Col2a1, Pthlh, Cant1, Sox9, Hhat, Atf2, Slc35d1, Chsy1, Creb3l2, Ihh, Col27a1, Pkd1, Hspg2, Msx2
